# Orofaciodigital syndrome type 5

Organism: Homo sapiens
Source: Orphanet rare diseases and associated genes

A rare developmental disorder of the ciliopathy group characterized by postaxial polydactyly of hands and feet and median cleft of the upper lip. Oral manifestations may be present and can include bifid uvula, duplicated frenulum, enamel hypoplasia and tooth number abnormalities. Some cases might present with intellectual disability.

Associated genes (1):
- DDX59 (DEAD-box helicase 59): disease-causing germline mutation(s), PMID:23972372

Identifier: ORPHA:2919
Parent terms: is a Orofaciodigital syndrome; is a Multiple congenital anomalies/dysmorphic syndrome-intellectual disability; is a Genetic multiple congenital anomalies/dysmorphic syndrome-intellectual disability
